BCL9
Homo sapiens, miEAA, miRTarBase mature

microRNAs (10):
hsa-miR-98-5p hsa-miR-218-5p hsa-miR-30d-5p hsa-miR-30c-5p hsa-miR-30c-2-3p hsa-miR-30a-5p hsa-miR-605-5p hsa-miR-30b-5p hsa-miR-92a-3p hsa-miR-101-3p
